Organism: Mus musculus
Source: Gene Ontology annotations
Aspect: biological process
Evidence codes: ISO sequence orthology

Genes annotated directly (1):
- Gjb1 (gap junction protein, beta 1): involved in, ISO

Further genes annotated to more specific terms (34):
- Abcc4 (ATP-binding cassette, sub-family C member 4)
- Slc25a42 (solute carrier family 25, member 42)
- Gja1 (gap junction protein, alpha 1)
- Abcc6 (ATP-binding cassette, sub-family C member 6)
- Lrrc8a (leucine rich repeat containing 8A VRAC subunit A)
- Slc25a54 (solute carrier family 25, member 54)
- P2rx7 (purinergic receptor P2X, ligand-gated ion channel, 7)
- Lrrc8b (leucine rich repeat containing 8 family, member B)
- Slc35b2 (solute carrier family 35, member B2)
- Calhm1 (calcium homeostasis modulator 1)
- Abcc5 (ATP-binding cassette, sub-family C member 5)
- Lrrc8c (leucine rich repeat containing 8 family, member C)
- Slc25a4 (solute carrier family 25 (mitochondrial carrier, adenine nucleotide translocator), member 4)
- Slc25a25 (solute carrier family 25 (mitochondrial carrier, phosphate carrier), member 25)
- Slc25a17 (solute carrier family 25 (mitochondrial carrier, peroxisomal membrane protein), member 17)
- Slc46a2 (solute carrier family 46, member 2)
- Lrrc8e (leucine rich repeat containing 8 family, member E)
- Slc35b1 (solute carrier family 35, member B1)
- Calhm3 (calcium homeostasis modulator 3)
- Calhm2 (calcium homeostasis modulator family member 2)
- Slc19a1 (solute carrier family 19 (folate transporter), member 1)
- Cd47 (CD47 antigen (Rh-related antigen, integrin-associated signal transducer))
- Calhm6 (calcium homeostasis modulator family member 6)
- Slc35b3 (solute carrier family 35, member B3)
- Shoc2 (Shoc2, leucine rich repeat scaffold protein)
- Slc17a9 (solute carrier family 17, member 9)
- Slc25a5 (solute carrier family 25 (mitochondrial carrier, adenine nucleotide translocator), member 5)
- Adcy10 (adenylate cyclase 10)
- Panx1 (pannexin 1)
- Slc25a41 (solute carrier family 25, member 41)
- Ank (progressive ankylosis)
- Slc25a23 (solute carrier family 25 (mitochondrial carrier; phosphate carrier), member 23)
- Slc25a24 (solute carrier family 25 (mitochondrial carrier, phosphate carrier), member 24)
- Slc25a31 (solute carrier family 25 (mitochondrial carrier; adenine nucleotide translocator), member 31)

GO term: purine ribonucleotide transport
The directed movement of a purine ribonucleotide, any compound consisting of a purine ribonucleoside (a purine organic base attached to a ribose sugar) esterified with (ortho)phosphate, into, out of or within a cell.
Identifier: GO:0015868
Parent terms: is a purine nucleotide transport; is a carbohydrate derivative transport
Child terms with annotated genes: ADP transport (12); ATP transport (22); 3'-phosphoadenosine 5'-phosphosulfate transport (2); cAMP transport (2); cGMP transport (1); AMP transport (2); cyclic-GMP-AMP transmembrane import across plasma membrane (7); 5'-adenylyl sulfate transmembrane transport (2)
